Gene list: PMC6663662-NIHMS1512784-supplement-Sup Table 1.xlsx-Secondary Screen Up Hits-Gene Name
Species: Homo sapiens
Database: Enrichr library Rummagene signatures
Study: PMC6663662
Set type: gene sets mined from supplementary tables of open-access papers
Resource: https://rummagene.com/

Labelled up (22):
- FGFRL1 (fibroblast growth factor receptor like 1)
- EEF2K (eukaryotic elongation factor 2 kinase)
- UCK1 (uridine-cytidine kinase 1)
- CSNK2A2 (casein kinase 2 alpha 2)
- KIT (KIT proto-oncogene, receptor tyrosine kinase)
- LCK (LCK proto-oncogene, Src family tyrosine kinase)
- UCK2 (uridine-cytidine kinase 2)
- PRKACA (protein kinase cAMP-activated catalytic subunit alpha)
- IGF1R (insulin like growth factor 1 receptor)
- CSNK2A3 (casein kinase 2 alpha 3)
- MAP2K1 (mitogen-activated protein kinase kinase 1)
- BMPR2 (bone morphogenetic protein receptor type 2)
- RAF1 (Raf-1 proto-oncogene, serine/threonine kinase)
- MAP3K12 (mitogen-activated protein kinase kinase kinase 12)
- CSNK2A1 (casein kinase 2 alpha 1)
- RPS6KA3 (ribosomal protein S6 kinase A3)
- CDK3 (cyclin dependent kinase 3)
- PFKM (phosphofructokinase, muscle)
- PIP5K1B (phosphatidylinositol-4-phosphate 5-kinase type 1 beta)
- MAPK3 (mitogen-activated protein kinase 3)
- MAPK1 (mitogen-activated protein kinase 1)
- AK1 (adenylate kinase 1)
